# ZNF597 (zinc finger protein 597)

Organism: Homo sapiens
Source: ChEA3 tissue library, liver
Content: genes co-expressed with the factor in samples of this tissue

Co-expressed genes (300):
AC002985.3, ZNF852, COPS2, TSLIG2, RMP64, LEMD3, HSPA4, ZNF572, TRAPPC13, ARPC4-TTLL3, MICAL2, TM9SF3, CTC-260E6.2, MAK16, ZNF2, ZNF221, PPP1R8, ZBTB49, INMT-MINDY4, RASA1, SLC36A4, SMG8, DHX40P1, PPWD1, CSDE1,
AIMP1, CDK8, CES1P1, C9orf43, AP3B1, USP45, EIF1P7, ABCE1, AP4E1, USP25, SLC44A1, PSME3, SLC9A5, PMF1-BGLAP, RP11-762I7.5, ZNF35, ZBTB11, UBE3C, LYG1, CATSPER3, ZHX1-C8orf76, SUPT20H, AC008074.1, SMARCA5, ZFP69,
TENT2, INTS10, RALGAPB, TFAM, THRAP3, CHURC1-FNTB, LTN1, WDR47, ZNF146, RSPRY1, FKTN, THUMPD2, ZNF670, COP1, ASIP, INTS14, PTBP3, TMEM131, PARN, CCDC138, RAP1A, PRPF4, MIOS, GEMIN5, SCAF8,
RNF25, RIOK2, NAA15, UBA6, ZFP30, AGPS, FUBP3, KCTD5, BIVM-ERCC5, GOLGA5, CCDC47, ZFP91-CNTF, NEMP2, MLH1, ECPAS, LOC102724594, ETF1, CSNK1G3, GSPT1, FUBP1, VCP, ALKBH8, NSMAF, DDX47, STAM2,
ZNF461, TSKS, SLC25A12, MASTL, PRKCI, ZNF45, VPS26A, RBAK, RP3-369A17.6, SOCS4, PLRG1, KB-288A10.19, BBS7, BBS9, USP47, TRMT61B, RNGTT, ZNF519P2, TERF2, TMEM59, SNX25, RP11-421E17.4, RP11-453N3.7, PPP2R2A, YRDC,
OR2J1, TRUB1, IWS1, AC009969.1, MED13P1, VPS33A, OR4X1, RP4-562D20.2, USP9YP31, DNAJA2, AC008173.1, RP11-366N18.5, RRP36, AF254982.2, RP11-12D5.6, RP11-42I10.3, RP11-521F1.1, VN1R36P, TRBV17, TRAPPC2P7, H2ACP1, RP13-483F6.2, RP11-286B5.1, RP11-983C2.1, RP4-800O15.3,
RP11-427G18.1, PPP3CB, DBET, RP11-221H10.1, TRAPPC11, SMC4P1, ABC9-43961700F1.1, AC004866.1, AC005042.1, AC006133.3, AC006499.9, AC007322.5, AC008622.1, AC008641.1, AC009121.1, LINC03052, AC010086.5, AC010154.2, AC010518.3, AC011380.1, AC012363.1, AC015818.6, AC016734.1, AC018902.1, AC022210.1,
AC023274.4, AC026449.1, AC027124.3, AC055866.1, AC063956.1, AC063956.2, AC069157.1, AC069499.1, AC073130.2, AC091304.1, AC098784.1, AC104581.1, AC105009.1, AC107399.1, AC126407.1, AC137675.1, AF196972.10, AL049872.1, AL135842.1, AL138751.1, AL158839.1, AL162426.1, AL356135.1, AP001888.1, BPY2DP,
CDY11P, CDY12P, CDY13P, CDY14P, CDY17P, CDY23P, CDY2B, CDY3P, CDY5P, CDY8P, CDY9P, CH17-184J24.2, CH17-184J24.3, CH17-184J24.4, CH17-184J24.5, CH17-220P3.1, CH17-220P3.2, CH17-220P3.3, CH17-223I5.10, CH17-223I5.7, CHEK2P4, COTL1P2, CR759815.1, CR847794.1, CT476828.15,
CT476828.7, CT476828.8, CTD-2031P19.4, CTD-2526L21.2, CTD-3093M3.1, CTD-3216D2.4, DASS-23B5.2, DASS-397D15.5, DEFB108A, DEFB114, DLGAP5P1, DNAJC19P2, DNAJC19P3, DUX4L1, DUX4L2, DUX4L21, DUX4L3, DUX4L5, DUX4L6, FABP5P13, FAM90A22, FCF1P9, GU182339.6, GU182343.5, GU182353.5,
GU182354.3, GU182354.5, GU182355.5, GU182358.3, HCG19P, HLA-N, HSFY6P, HSFY7P, HSFY8P, IGHD1-1, IGHD1-14, IGHD1-20, IGHD1-26, IGHD1-7, IGHD1OR15-1A, IGHD1OR15-1B, IGHD2-21, IGHD2OR15-2A, IGHD2OR15-2B, IGHD3OR15-3A, IGHD3OR15-3B, IGHD4-11, IGHD4-17, IGHD4-23, IGHD4-4,
IGHD4OR15-4A, IGHD4OR15-4B, IGHD5-12, IGHD5-18, IGHD5-24, IGHD5-5, IGHD5OR15-5A, IGHD5OR15-5B, IGHD6-13, IGHD6-19, IGHD6-25, IGHD6-6, IGHD7-27, IGHV1OR16-2, IGHVII-15-1, IGHVII-62-1, IGHVII-65-1, IGHVIII-22-2, IGHVIII-5-1, IGHVIII-67-2, IGKV2D-19, IGKV2D-36, IGKV3D-34, IGLV3-31, IGLVI-42
